Organism: Mus musculus
Source: Enrichr library KOMP2 Mouse Phenotypes 2022
Set type: genes associated with a phenotype
Resource: https://www.mousephenotype.org/

Genes (13):
- Slc5a7 (solute carrier family 5 (choline transporter), member 7)
- Acer1 (alkaline ceramidase 1)
- Duoxa2 (dual oxidase maturation factor 2)
- Rtbdn (retbindin)
- Srcap (Snf2-related CREBBP activator protein)
- Rasal2 (RAS protein activator like 2)
- Tmem178b (transmembrane protein 178B)
- Pcdh1 (protocadherin 1)
- Rhbdf2 (rhomboid 5 homolog 2)
- Sdc3 (syndecan 3)
- Dnah17 (dynein, axonemal, heavy chain 17)
- Prss53 (serine protease 53)
- Il18rap (interleukin 18 receptor accessory protein)

Gene list: Abnormal Hair Growth (MP:0002073)
